Organism: Mus musculus
Source: singleCellBase
Tissue: Blood

Markers, PMID 31406379 (5):
Cd48, Cd79a, Dntt, Flt3, Lef1

Cell type: Mmp4, Blood
Subtypes: MMP4
Papers: The E3 ubiquitin ligase SPOP controls resolution of systemic inflammation by triggering MYD88 degradation
